GO term: phosphatidylinositol-4,5-bisphosphate 5-phosphatase activity
Species: Xenopus laevis
Database: Gene Ontology annotations
Description: Catalysis of the reaction: 1-phosphatidyl-1D-myo-inositol 4,5-bisphosphate + H2O = 1-phosphatidyl-1D-myo-inositol 4-phosphate + phosphate.
Identifier: GO:0004439
Synonyms: PI(4,5)P2 5-phosphatase activity
Parent terms: is a phosphatidylinositol phosphate 5-phosphatase activity; is a phosphatidylinositol-4,5-bisphosphate phosphatase activity
Aspect: molecular function
Evidence codes: IEA electronic annotation

Genes annotated directly: enables, IEA (7):
inpp5b.L, inpp5d.L, inpp5j.L, ocrl.L, ocrl.S, synj1.L, synj1.S
